# FASTING PLASMA GLUCOSE

Organism: Homo sapiens
Source: Enrichr library GWAS Catalog 2025
Set type: genes mapped to variants associated with a trait
Resource: https://www.ebi.ac.uk/gwas

Genes (52):
SIX3, KANK1, GLIS3, CADPS, JAG2, TAFA2, KCNK5, LRRTM4, SLC12A8, FOXA2, CDKN2A, AGMO, IGF1R, MIER3, VWA7, CDKN2B, DGKB, YKT6, VARS1, SH2D4A, GCKR, SLC30A8, RPS6KA1, ZMAT4, G6PC2,
MAFF, KIRREL3, PRDM5, ABCB11, KCNE4, ZFHX4, ARAP3, CDKAL1, DHX58, TPH2, RAPGEF4, PEX2, JMJD1C, WDR4, PDK1, ABCC11, DSCAM, SLC2A2, SPATS2L, SCG2, CNTNAP4, DAGLA, SIX2, MTNR1B, NDUFAF6,
GCK, PDX1
